# intellectual disability

Organism: Homo sapiens
Source: GenCC gene-disease validity submissions

Genes (68):
- ACBD6 (acyl-CoA binding domain containing 6): limited (autosomal recessive, Ambry Genetics)
- ACTL6A (actin like 6A): limited (autosomal dominant, Illumina) PMID:28649782
- ADGRG6 (adhesion G protein-coupled receptor G6): limited (autosomal recessive, Ambry Genetics)
- AFF3 (ALF transcription elongation factor 3): moderate (autosomal dominant, G2P) PMID:38811945
- ANK3 (ankyrin 3): limited (autosomal dominant, Ambry Genetics); moderate (autosomal recessive, ClinGen) PMID:18439406 PMID:23390136
- AQP4 (aquaporin 4): limited (autosomal dominant, Ambry Genetics)
- ARHGAP4 (Rho GTPase activating protein 4): limited (x-linked, Ambry Genetics)
- ASCC3 (activating signal cointegrator 1 complex subunit 3): limited (autosomal recessive, Ambry Genetics)
- ASTN2 (astrotactin 2): limited (autosomal dominant, Ambry Genetics)
- AURKA (aurora kinase A): limited (autosomal dominant, Ambry Genetics)
- B3GALNT2 (beta-1,3-N-acetylgalactosaminyltransferase 2): limited (autosomal recessive, Ambry Genetics)
- BOD1 (biorientation of chromosomes in cell division 1): limited (autosomal recessive, Ambry Genetics)
- CACNA1C (calcium voltage-gated channel subunit alpha1 C): limited (autosomal dominant, Ambry Genetics)
- CACNA1G (calcium voltage-gated channel subunit alpha1 G): limited (autosomal recessive, Ambry Genetics)
- CAPS2 (calcyphosine 2): limited (autosomal recessive, Ambry Genetics)
- CDK16 (cyclin dependent kinase 16): limited (x-linked, G2P) PMID:25644381 PMID:36323681
- CEP89 (centrosomal protein 89): limited (autosomal dominant, Ambry Genetics)
- CHAF1B (chromatin assembly factor 1 subunit B): limited (autosomal recessive, Ambry Genetics)
- CHD8 (chromodomain helicase DNA binding protein 8): strong (autosomal dominant, Ambry Genetics)
- CHRM1 (cholinergic receptor muscarinic 1): limited (autosomal dominant, G2P) PMID:34212451
- CLIP1 (CAP-Gly domain containing linker protein 1): limited (autosomal recessive, Ambry Genetics)
- CMAS (cytidine monophosphate N-acetylneuraminic acid synthetase): limited (autosomal recessive, Ambry Genetics)
- CNKSR1 (connector enhancer of kinase suppressor of Ras 1): limited (autosomal recessive, Ambry Genetics)
- CRBN (cereblon): moderate (autosomal recessive, ClinGen) PMID:15557513 PMID:21995942
- DHX34 (DExH-box helicase 34): limited (autosomal recessive, G2P) PMID:31256877
- DLG2 (discs large MAGUK scaffold protein 2): moderate (autosomal dominant, PanelApp Australia) PMID:37860969
- DPYSL2 (dihydropyrimidinase like 2): moderate (autosomal dominant, PanelApp Australia) PMID:27249678 PMID:35861646
- ERBB4 (erb-b2 receptor tyrosine kinase 4): strong (autosomal dominant, PanelApp Australia) PMID:24119685 PMID:28889094
- GSPT2 (G1 to S phase transition 2): limited (x-linked, G2P) PMID:28414775 PMID:31555424; limited (x-linked, PanelApp Australia) PMID:28414775
- HMGB1 (high mobility group box 1): limited (autosomal dominant, G2P) PMID:34164801
- ICE1 (interactor of little elongation complex ELL subunit 1): moderate (autosomal recessive, PanelApp Australia) PMID:31130284
- IQSEC3 (IQ motif and Sec7 domain ArfGEF 3): moderate (autosomal recessive, PanelApp Australia) PMID:31130284
- JMJD1C (jumonji domain containing 1C): strong (autosomal dominant, PanelApp Australia) PMID:26181491 PMID:32996679
- KALRN (kalirin RhoGEF kinase): limited (autosomal recessive, PanelApp Australia) PMID:17357071 PMID:27421267
- KDM5B (lysine demethylase 5B): moderate (autosomal recessive, ClinGen) PMID:22020125 PMID:26077434
- LRP2 (LDL receptor related protein 2): limited (autosomal dominant, G2P) PMID:23033978
- LRP5 (LDL receptor related protein 5): limited (autosomal dominant, PanelApp Australia)
- METTL23 (methyltransferase 23, arginine): definitive (autosomal recessive, ClinGen) PMID:24501276 PMID:24626631
- MTF1 (metal regulatory transcription factor 1): limited (autosomal dominant, G2P)
- NR1I3 (nuclear receptor subfamily 1 group I member 3): limited (autosomal dominant, G2P)
- NRG2 (neuregulin 2): limited (autosomal dominant, Ambry Genetics)
- QKI (QKI, KH domain containing RNA binding): limited (autosomal dominant, G2P) PMID:20082458
- SCN2A (sodium voltage-gated channel alpha subunit 2): definitive (autosomal dominant, G2P) PMID:30062040
- SDK2 (sidekick cell adhesion molecule 2): limited (autosomal recessive, Ambry Genetics)
- SEMA6B (semaphorin 6B): strong (autosomal dominant, PanelApp Australia) PMID:32169168 PMID:35604360
- SET (SET nuclear proto-oncogene): definitive (autosomal dominant, ClinGen) PMID:20800572 PMID:21515671
- SGSM3 (small G protein signaling modulator 3): limited (autosomal recessive, G2P) PMID:37833060
- SLC25A5 (solute carrier family 25 member 5): limited (x-linked, Ambry Genetics)
- SRPK3 (SRSF protein kinase 3): limited (x-linked, Ambry Genetics)
- STXBP1 (syntaxin binding protein 1): limited (autosomal dominant, Ambry Genetics)
- TCF4 (transcription factor 4): limited (autosomal dominant, Ambry Genetics)
- TCF7L2 (transcription factor 7 like 2): moderate (autosomal dominant, Ambry Genetics)
- TECR (trans-2,3-enoyl-CoA reductase): limited (autosomal recessive, ClinGen) PMID:21212097 PMID:24220030
- TMEM132D (transmembrane protein 132D): limited (autosomal recessive, Ambry Genetics)
- TRPM3 (transient receptor potential cation channel subfamily M member 3): limited (autosomal dominant, Ambry Genetics)
- TSPAN18 (tetraspanin 18): limited (autosomal recessive, Ambry Genetics)
- TUSC3 (tumor suppressor candidate 3): definitive (autosomal recessive, ClinGen) PMID:18455129 PMID:19717468
- UBA6 (ubiquitin like modifier activating enzyme 6): limited (autosomal dominant, Ambry Genetics)
- UBQLN1 (ubiquilin 1): limited (autosomal dominant, Ambry Genetics)
- UBR7 (ubiquitin protein ligase E3 component n-recognin 7): limited (autosomal recessive, Ambry Genetics)
- VPS35 (VPS35 retromer complex component): limited (autosomal recessive, Ambry Genetics)
- VPS4A (vacuolar protein sorting 4 homolog A): limited (autosomal dominant, Ambry Genetics)
- WDR13 (WD repeat domain 13): limited (x-linked, Ambry Genetics)
- ZC3H14 (zinc finger CCCH-type containing 14): limited (autosomal recessive, ClinGen) PMID:21734151 PMID:28666327
- ZCCHC8 (zinc finger CCHC-type containing 8): limited (autosomal recessive, Ambry Genetics)
- ZMYM3 (zinc finger MYM-type containing 3): limited (x-linked, Ambry Genetics)
- ZMYM6 (zinc finger MYM-type containing 6): limited (autosomal dominant, Ambry Genetics); limited (autosomal dominant, G2P)
- ZNF407 (zinc finger protein 407): limited (autosomal dominant, Ambry Genetics)

Shown not to apply (3):
- CDH15 (cadherin 15): disputed evidence (autosomal dominant, ClinGen) PMID:12052883 PMID:19012874
- CAPN12 (calpain 12): disputed evidence (autosomal recessive, Ambry Genetics)
- ZNF674 (zinc finger protein 674): disputed evidence (x-linked, Ambry Genetics)

Identifier: MONDO:0001071
